MAP3K4 (mitogen-activated protein kinase kinase kinase 4)
Homo sapiens, KEA3, Cheng.PPI library

Content: binding partners compiled by Cheng and colleagues

Interacting proteins (25):
BUB1B, PTK2B, FLNB, RAC1, MAP2K6, MAP2K1, DIXDC1, MAP2K4, GADD45A, RUNX2, PTPN6, PTPN11, GADD45G, MAP2K3, MAPK13, YWHAZ, RACGAP1, SH3KBP1, TPR, GADD45B, ANXA2, CNTRL, AXIN1, CDC42, TRAF4
